ALG8-CDG ORPHA:79325
Homo sapiens, Enrichr library Orphanet Augmented 2021

Set type: genes associated with a disease
Resource: http://www.orphadata.org/

Genes (101):
ABCE1 ACTL6A ALG8 ATIC AURKA BRIX1 C5orf34 CCNB1 CCT2 CCT3 CCT5 CCT6A CCT8 CDC23 CDC6 CENPN CENPW CKS1B CKS2 CLNS1A CPSF3 CSE1L DARS2 DCAF13 DSCC1
DSN1 DTL EEF1E1 EIF3M FANCI FARSB GART GINS2 GLRX3 GMNN HSPD1 ILF2 KNSTRN KPNA2 LRR1 MIS18A MIX23 MRPL13 MRPL3 MTCH2 MTFR2 NARS2 NCAPH NDC1 NIF3L1
NIFK NME1 NOL11 NPM1 NUDCD1 NUDT5 NUP107 NUP37 OIP5 ORC5 PA2G4 PAICS PARPBP PDIA6 PIGU PIGW POP1 PPIA PPIL1 PRDX4 PRIM1 PSMD14 PSMG1 PTTG1 PWP1
RAD51AP1 RAN RARS1 RFC3 RFC4 RFC5 RNASEH2A RPF2 RPN2 RPP40 SAAL1 SLC25A17 SNRPE SSBP1 STT3A TARS1 TIPIN TMA16 TMEM97 TTC27 UBE2T UMPS UTP4 WDHD1 ZWILCH
ZWINT
